Organism: Homo sapiens
Source: GeneSigDB
Tissue: Leukemia
Study organism: Human
Platform: affy_U133A
Source paper: PMID 18410693, TableS71

Genes (69):
- SYNE3 (spectrin repeat containing nuclear envelope family member 3)
- HLA-DRB5 (major histocompatibility complex, class II, DR beta 5)
- LRRC8C (leucine rich repeat containing 8 VRAC subunit C)
- CD74 (CD74 molecule)
- TFDP2 (transcription factor Dp-2)
- FXYD2 (FXYD domain containing ion transport regulator 2)
- CD3E (CD3 epsilon subunit of T-cell receptor complex)
- INPP5D (inositol polyphosphate-5-phosphatase D)
- CSRP2 (cysteine and glycine rich protein 2)
- MEF2C (myocyte enhancer factor 2C)
- REEP5 (receptor accessory protein 5)
- TSPAN14 (tetraspanin 14)
- LCK (LCK proto-oncogene, Src family tyrosine kinase)
- IGHM (immunoglobulin heavy constant mu)
- TRAT1 (T cell receptor associated transmembrane adaptor 1)
- KCTD1 (potassium channel tetramerization domain containing 1)
- EBF1 (EBF transcription factor 1)
- NHERF1 (NHERF family PDZ scaffold protein 1)
- BLNK (B cell linker)
- HLA-DRA (major histocompatibility complex, class II, DR alpha)
- CDK9 (cyclin dependent kinase 9)
- NUCB2 (nucleobindin 2)
- GNAQ (G protein subunit alpha q)
- LAT (linker for activation of T cells)
- HMGCS1 (3-hydroxy-3-methylglutaryl-CoA synthase 1)
- IL23A (interleukin 23 subunit alpha)
- SELENOW (selenoprotein W)
- HLA-DMA (major histocompatibility complex, class II, DM alpha)
- CD47 (CD47 molecule)
- HLA-DMB (major histocompatibility complex, class II, DM beta)
- PTPN7 (protein tyrosine phosphatase non-receptor type 7)
- PRKCQ (protein kinase C theta)
- SLC60A2 (solute carrier family 60 member 2)
- SYVN1 (synoviolin 1)
- CD19 (CD19 molecule)
- PLCG2 (phospholipase C gamma 2)
- BTK (Bruton tyrosine kinase)
- TRBC2 (T cell receptor beta constant 2)
- HLA-DPB1 (major histocompatibility complex, class II, DP beta 1)
- TRAK1 (trafficking kinesin protein 1)
- HLA-DRB4 (major histocompatibility complex, class II, DR beta 4)
- POU2AF1 (POU class 2 homeobox associating factor 1)
- AE000661.11
- INSR (insulin receptor)
- CD7 (CD7 molecule)
- HLA-DPA1 (major histocompatibility complex, class II, DP alpha 1)
- SLIT1 (slit guidance ligand 1)
- MAL (mal, T cell differentiation protein (MAL blood group))
- UBASH3A (ubiquitin associated and SH3 domain containing A)
- CD79A (CD79a molecule)
- TESPA1 (thymocyte expressed, positive selection associated 1)
- NBR1 (NBR1 autophagy cargo receptor)
- BIN2 (bridging integrator 2)
- BCL11B (BCL11 transcription factor B)
- CD3D (CD3 delta subunit of T-cell receptor complex)
- CD24P4 (CD24 molecule pseudogene 4)
- TCL1A (TCL1 family AKT coactivator A)
- PIK3AP1 (phosphoinositide-3-kinase adaptor protein 1)
- HLA-DRB1 (major histocompatibility complex, class II, DR beta 1)
- RAB32 (RAB32, member RAS oncogene family)
- USP20 (ubiquitin specific peptidase 20)
- TCF7 (transcription factor 7)
- CD79B (CD79b molecule)
- HMGCR (3-hydroxy-3-methylglutaryl-CoA reductase)
- SH2D1A (SH2 domain containing 1A)
- PAX5 (paired box 5)
- SNX2 (sorting nexin 2)
- WASHC4 (WASH complex subunit 4)
- VPREB3 (V-set pre-B cell surrogate light chain 3)

Signature: Leukemia_Kiiveri08_100genes_T-ALLTree
Table S7 Top 100 chi-square probe sets selected for T-ALL in decision tree format
